Organism: Homo sapiens
Source: miEAA, miRTarBase mature

microRNAs (2):
hsa-miR-124-3p, hsa-miR-335-5p

microRNA set: COL8A2
